GO term: racemase and epimerase activity, acting on carbohydrates and derivatives
Species: Saccharomyces cerevisiae S288C
Database: Gene Ontology annotations
Description: Catalysis of a reaction that alters the configuration of one or more chiral centers in a carbohydrate molecule.
Identifier: GO:0016857
Parent terms: is a racemase and epimerase activity
Child terms with annotated genes: UDP-glucose 4-epimerase activity (1); aldose 1-epimerase activity (3); D-ribulose-phosphate 3-epimerase activity (1); glucose-6-phosphate 1-epimerase activity (2)
Aspect: molecular function
Evidence codes: IDA direct assay; IEA electronic annotation

Genes annotated directly (4):
- PGI1 (glucose-6-phosphate isomerase): enables, IDA PMID:1730590; IDA PMID:4570473
- RPE1 (ribulose-phosphate 3-epimerase RPE1): enables, IEA
- YHR210C (aldose 1-epimerase superfamily protein): enables, IEA
- YNR071C (aldose 1-epimerase superfamily protein): enables, IEA

Further genes annotated to more specific terms (2):
YMR099C, GAL10
